# Atf5 (activating transcription factor 5)

Organism: Mus musculus
Source: RegNetwork

Targets (4):
Abraxas2, Gfap, Cebpg, Npm1
